PD227156
Homo sapiens, Probes & Drugs

Targets (7):
- ALDH1A1 (aldehyde dehydrogenase 1 family member A1): biochemical pActivity 4.4
- F2 (coagulation factor II, thrombin): biochemical pActivity 6.47
- FFP: biochemical pActivity 4.1
- GAA (alpha glucosidase): biochemical pActivity 5.9
- KMT2A (lysine methyltransferase 2A): biochemical pActivity 4.6
- MAPT (microtubule associated protein tau): biochemical pActivity 4.75
- MEN1 (menin 1): biochemical pActivity 4.6
